ZNF664 (zinc finger protein 664)
Homo sapiens, ChEA3 tissue library, colon

Content: genes co-expressed with the factor in samples of this tissue

Co-expressed genes (300):
FAM199X, CNOT6, TWF1, SELENOI, LRPPRC, PPP1CC, CAPRIN1, ZNF770, IPO7, TOMM70, ZNF146, ATMIN, SERBP1, OSBP, STARD7, USP1, CSNK2A1, KLHDC10, PTPN11, XPOT, DESI2, API5, PDS5A, CNOT1, AGGF1,
UBTD2, ABCB10, IARS2, THAP12, NARS1, ATAD1, USP7, TOMM20, SCYL2, ZNF24, HNRNPA1, DCTN4, GSPT1, CUL4A, TOPBP1, DNM1L, HNRNPF, ZFP91, GDI2, IPO5, POLR2B, LYPLA1, STT3B, DCLRE1A, MATR3,
SET, DHX9, SMC3, TFDP1, DHX40, CPNE3, NAA50, SMARCC1, KHDRBS1, PPP1R26, KIF21A, EIF4B, RNF6, HOOK1, UHMK1, SNRNP48, FAR1, ATP5F1B, TMPO, HNRNPK, RPRD1A, G3BP2, TSN, RBAK, XRCC5,
BAZ1B, IPO8, MTMR4, CKAP5, BLTP2, LRRC58, EIF2S3, PAPOLA, MAPK1, DDX21, SMC1A, OPA1, RPL7, ZBED4, MIEF1, MSH2, TOP2B, CHD4, FBXO45, SEPHS1, PKP4, ZFP62, NRAS, CIAO1, ATP2C1,
RPL6, CAND1, PLEKHA8, HTATSF1, RAD21, GTF3C4, TMEM181, NCBP1, SRSF1, STRN, NUCKS1, SS18L1, SHLD2, TASOR2, PDZD8, PHKA1, MRPS35, RBM12, FNBP1L, UBE3C, NIPA1, ECPAS, SPIN1, HS2ST1, GXYLT1,
KDM3B, RBM27, MCCC2, NSD2, TFAM, PPP2CA, USP12, CANX, SUPT16H, RAD23B, MTHFD2, PAX9, GMPS, SOCS7, CS, MED14, COPB1, RYK, RAD50, KDM1A, RFC1, FUBP3, EIF3A, TNPO3, TCF20,
ZNF12, RARS1, RAN, RRM1, RP5-862P8.2, HNRNPU, XPO7, NUP160, HMGB1, GPR180, SLC38A1, YME1L1, PSAT1, DCAF7, ATXN7L3B, GLUD1, USP22, CRKL, TXLNG, XPO5, XPO1, YWHAZ, RAB10, EIF3E, SLC18B1,
CNBP, SMC2, VPS35, FKTN, CDC7, ZNF367, COPA, PI4K2B, IMPACT, MTIF2, ICE1, ETF1, BCLAF1, RCOR1, TMEM123, EIF2A, DDX1, CMTM4, NUS1, ANKIB1, SMAD5, SRPK1, LMNB1, UBFD1, RTL6,
GRSF1, EPRS1, ATE1, KIF11, ARPP19, SRP9, CCT6A, SND1, SUCO, CLTC, MTPN, HSPD1, HDLBP, SLC39A14, GTF2H3, NCAPD3, LNX2, KLHL12, GABPA, DHFR, TMED7, LRP11, ARHGAP35, LDHB, NOMO1,
YTHDF1, SNRNP200, AHCYL1, EXOC5, EIF5, FASTKD5, DEK, CTCF, SSRP1, LARS2, STRBP, PRKAR2A, ATPAF1, NUDT15, PRDM4, DNAJA2, RPL14, BZW2, UTP14C, TAF5L, CFAP97, ZNF670, MFHAS1, SLC7A1, CAMSAP1,
POLR2M, GATC, MAPK6, GTF2F2, KLHL23, CDCA7, MAP3K9, CCT2, PGAM5, AHCTF1, NONO, MZT1, AC021106.1, ST13, SLBP, HIRA, BRD7, EIF3L, CENPF, NUDT5, ARHGEF12, KPNB1, NEMP1, SINHCAF, CRK,
ELP1, UNG, CSNK2A2, NEDD1, CCDC47, TRIM24, EEF1B2, PHF6, RANBP2, MORF4L2, SP1, EML4, NCAPD2, PDIK1L, TCP1, ADNP, NOP9, TGS1, ATP13A3, NUP205, KIF3B, RRP1B, WDR82, FAM20B, GTF3C3
